Organism: Drosophila melanogaster
Source: Alliance of Genome Resources disease annotations
Evidence codes: IEA electronic annotation

Associated genes (1):
- wfs1 (wolfram syndrome 1): implicated via orthology, IEA based on WFS1 (Hsa)

Disease: cataract 41
A cataract that has material basis in heterozygous mutation in the WFS1 gene on chromosome 4p16.
Identifier: DOID:0110241
Synonyms: Cataract 41, Congenital Nuclear Type; Cataract, Nuclear Total; CTRCT41
Parent terms: is a autosomal dominant disease; is a cataract
